Organism: Mus musculus
Source: Gene Ontology annotations
Aspect: biological process
Evidence codes: IEA electronic annotation; IMP mutant phenotype; ISO sequence orthology; ISS sequence or structural similarity

Genes annotated directly (5):
- Coa5 (cytochrome C oxidase assembly factor 5): acts upstream of or within, IMP PMID:36301669
- Commd1 (COMM domain containing 1): acts upstream of or within, ISO PMID:26965651 | involved in, IEA; ISS; ISO
- Cox10 (heme A:farnesyltransferase cytochrome c oxidase assembly factor 10): acts upstream of or within, IMP PMID:36301669
- Sco1 (SCO1 cytochrome c oxidase assembly protein): acts upstream of or within, IMP PMID:36301669 | involved in, IEA
- Sco2 (SCO2 cytochrome c oxidase assembly protein): acts upstream of or within, IMP PMID:19837698 | involved in, IEA

Further genes annotated to more specific terms (16):
Slc31a2, Ankrd9, Slc31a1, Commd3, Prnd, Prnp, Abcb6, Cox19, Atox1, Atp7b, Ccdc22, Atp7a, Cp, Arf1, App, Aplp2

GO term: copper ion homeostasis
Any process involved in the maintenance of an internal steady state of copper ions within an organism or cell.
Identifier: GO:0055070
Parent terms: is a monoatomic cation homeostasis; is a inorganic ion homeostasis
Child terms with annotated genes: intracellular copper ion homeostasis (19)
